viability: decreased
Nakaseomyces glabratus CBS 138, Candida Genome Database phenotype annotations

The proportion of cells in a sample that are viable, i.e. able to form colonies. Often measured by spotting aliquots of a dilution series on a plate.

Genes whose perturbation gives this phenotype (7):
- BEM2 (GTPase-activating protein BEM2): null, haploid, classical genetics PMID:21832071
- ERG11 (sterol 14-demethylase): repressible, haploid, classical genetics, with doxycyclin (repressing conditions) PMID:11600353
- ERG9 (bifunctional farnesyl-diphosphate farnesyltransferase/squalene synthase): repressible, haploid, classical genetics, inhibiting conditions (with doxycyclin) PMID:10952588
- KRE29 (Smc5-Smc6 complex subunit KRE29): null, haploid, classical genetics PMID:16775745
- RAM2 (bifunctional protein farnesyltransferase/protein geranylgeranyltransferase): repressible, haploid, classical genetics, decreased viability in vitro and in vivo in mouse kidneys PMID:21204938
- SLT2 (mitogen-activated serine/threonine-protein kinase SLT2): null, haploid, classical genetics PMID:21832071
- YPS1 (pepsin-like aspartic protease): null, haploid, classical genetics, decreased viability in stationary phase PMID:17456602; null, haploid, classical genetics, decreased viability in post-diauxic growth phases PMID:21299646
